GO term: nitrite reductase (NO-forming) activity
Species: Gallus gallus
Database: Gene Ontology annotations
Description: Catalysis of the reaction: nitric oxide + Fe(III)-[cytochrome c] + H2O = Fe(II)-[cytochrome c] + nitrite + 2 H+.
Identifier: GO:0050421
Synonyms: NO-forming nitrite reductase (cytochrome) activity; NO-forming nitrite reductase activity
Parent terms: is a oxidoreductase activity, acting on other nitrogenous compounds as donors, cytochrome as acceptor; is a nitrite reductase activity
Aspect: molecular function
Evidence codes: IEA electronic annotation

Genes annotated directly (1):
- CBS (cystathionine beta-synthase): enables, IEA
